Organism: Homo sapiens
Source: Enrichr library Azimuth 2023
Set type: marker genes of a cell type
Resource: https://azimuth.hubmapconsortium.org/

Genes (9):
- ABTB2 (ankyrin repeat and BTB domain containing 2)
- AQP2 (aquaporin 2)
- GATA3 (GATA binding protein 3)
- GRIP1 (glutamate receptor interacting protein 1)
- KSR2 (kinase suppressor of ras 2)
- LINC01482 (long independently transcribed non-coding RNA 1482)
- MECOM (MDS1 and EVI1 complex locus)
- PDE4D (phosphodiesterase 4D)
- PIK3C2G (phosphatidylinositol-4-phosphate 3-kinase catalytic subunit type 2 gamma)

Gene set: Kidney-L2-Cortical Collecting Duct Principal
